Fructilactobacillus sanfranciscensis DSM 20451: curated Gene Ontology annotations
Source: UniProt-GOA
Evidence codes: ISS sequence or structural similarity

cytoplasm (cellular component, GO:0005737)
- rbsK/rbiA (Bifunctional ribokinase/ribose-5-phosphate isomerase A): located in, ISS

ribokinase activity (molecular function, GO:0004747)
- rbsK/rbiA: enables, ISS

ribose-5-phosphate isomerase activity (molecular function, GO:0004751)
- rbsK/rbiA: enables, ISS
